Coronary artery aneurysm
Homo sapiens, Enrichr library Rare Diseases AutoRIF Gene Lists

Set type: genes associated with a disease
Resource: https://amp.pharm.mssm.edu/geneshot/

Genes (159):
SMAD4 BCR IL1B EDA STS VIP POLE ANG POR C7 ICAM1 MMP12 ACE RAN MVP HBA1 LGALS3 SOD2 EMB MMP9 CA2 PTGS2 ALB MPI LARS1
LOX CHIA TNN LPA CRP KDR KIT TLR4 CAD DSE ADM NSF PKD2 PAH PTCRA VWF RHO MTOR SERPINE1 NMS GCA APOB ARC ATM DAP
EGFR UBC KCNN2 CD14 LTA ZAN BAD CD68 C3 MOK CHUK CCL2 MIP ACD TEC KIN CDKN2B ITCH TNF IL6R BAX POLI NLRP3 FBN1 FOXP3
CD34 MTHFR SACS REN CD4 COIL STAT3 FH SORT1 TGFB2 MAK ACTA2 HP CIC TF CCN2 APOE IDE MICA GAL PTX3 SRI PKD1 MAL LHB
VEGFA MMP3 MMD TG ARSA AAAS INHA DBP CAPS STAR MSN CALCA TRIO RETN ADA PTS SPP1 GAN NOS3 TLR2 MARCO IL6 CDKN2A TGFBR2 AGA
SMAD2 AVP TRO CASP3 FRY IL10 SCT G6PD TTPA KY TGFB1 SMAD3 CFD ECD ITPKC PCSK9 SMAD7 SRC HLA-B ASL CSK FGF2 CASP1 NODAL CCS
LDLR KARS1 COL3A1 SCD ADO IL17C IL1RN LRP1 EFS
